cytoplasmic microtubule organization (GO:0031122)
Caenorhabditis elegans, WormEnrichr library GO Biological Process GeneRIF Predicted zscore

Set type: genes predicted for the term from their co-expression with genes already linked to it

Genes (200):
tsct-2, prp-8, atm-1, klp-18, ama-1, rskn-1, let-99, ZK688.5, klp-7, klp-19, arid-1, rsr-2, gsox-1, magu-1, taf-6.2, chs-1, npp-7, Y56A3A.16, R06F6.8, Y59A8B.21, T07C4.3, Y48G1C.8, nemp-1, M03C11.3, sep-1,
ecps-1, C01F1.6, pis-1, Y77E11A.7, ppm-1.D, F26F2.7, egg-4, acs-13, inpp-4B, rme-2, cul-3, K12D12.5, slmp-1, C14B1.7, smc-3, top-2, npp-21, isw-1, unc-40, lat-1, D1044.6, C06A1.4, nmy-2, apc-17, trr-1,
msh-6, F41H10.3, mrck-1, maco-1, dock-11, rrf-3, T24B8.7, set-9, rga-3, top-3B, taf-2, ced-3, rbm-26, ints-2, lin-36, cip-2A, ztf-20, T19B4.5, wee-1.3, met-2, rbc-2, scc-2, tbcd-1, T23H2.3, npp-10,
bltp-2, pod-1, mel-28, lex-1, F56C9.10, kin-4, dna-2, npp-9, mrp-7, puf-10, bath-40, mip-2, nos-1, ints-1, icp-1, morc-1, ptc-1, egg-6, ssl-1, rga-4, clk-2, tat-3, unc-71, egl-45, cmtr-1,
Y50D7A.8, Y41D4B.4, Y71G12B.13, rsa-2, hmp-2, smc-6, nhl-2, memi-2, vps-50, ani-1, hrpu-1, hcp-2, zyg-9, mut-7, uba-2, let-765, Y53F4B.9, wago-4, sumv-1, M106.2, cnk-1, ect-2, maph-1.2, pold-1, mask-1,
bris-1, K11H3.4, maph-1.3, sas-1, zfr-1, hcp-1, hrde-1, mep-1, dgk-4, Y57A10A.31, Y54G11A.1, him-1, ubxn-3, H05L14.2, M04F3.5, scc-1, B0511.12, smc-4, set-16, eel-1, hecd-1, vps-15, pqn-87, vab-1, mre-11,
pole-1, imb-3, F33E11.3, memi-1, efa-6, snrp-200, lin-5, wve-1, C32D5.10, attf-3, wago-1, pid-5, mrp-4, emb-5, glp-1, rod-1, fcho-1, snf-6, let-711, W04A8.6, Y75B8A.13, prg-1, gex-3, cbd-1, F54E12.2,
npp-6, duo-1, mcm-2, scc-3, npp-3, lin-13, Y65A5A.2, nefr-1, ubr-5, hcp-4, cye-1, psme-4, pqn-59, egg-5, citk-2, herd-1, par-3, dhhc-8, par-4, rpn-2, npp-14, mcd-1, athp-1, pqn-20, hum-2
